Gene set: pla2g1b
Species: Homo sapiens
Database: Harmonizome dataset GeneRIF Biological Term Annotations
Description: phospholipase A2, group IB (pancreas). This gene encodes a secreted member of the phospholipase A2 (PLA2) class of enzymes, which is produced by the pancreatic acinar cells. The encoded calcium-dependent enzyme catalyzes the hydrolysis of the sn-2 position of membrane glycerophospholipids to release arachidonic acid (AA) and lysophospholipids. AA is subsequently converted by downstream metabolic enzymes to several bioactive lipophilic compounds (eicosanoids), including prostaglandins (PGs) and leukotrienes (LTs). The enzyme may be involved in several physiological processes including cell contraction, cell proliferation and pathological response. [provided by RefSeq, Aug 2013] (NCBI Entrez Gene Database, 5319)
Set type: biological term
Association: gene-biological term associations from literature-supported statements describing functions of genes
Measurement: association by literature curation

Genes (2):
- PLA2G1B (phospholipase A2 group IB)
- PLD1 (phospholipase D1)
